Gene list: retinal rod cell differentiation
Species: Danio rerio
Database: FishEnrichr library Phenotype GeneRIF Predicted zscore
Set type: genes predicted for the term from their co-expression with genes already linked to it

Genes (68):
- myo1b (myosin IB)
- sox9a (SRY-box transcription factor 9a)
- vsx1 (visual system homeobox 1 homolog, chx10-like)
- mmp14b (matrix metallopeptidase 14b (membrane-inserted))
- gpc4 (glypican 4)
- bhlhe22 (basic helix-loop-helix family, member e22)
- gbx2 (gastrulation brain homeobox 2)
- akt2 (AKT serine/threonine kinase 2)
- hey1 (hes related family bHLH transcription factor with YRPW motif 1)
- six3b (SIX homeobox 3b)
- cdh2 (cadherin 2, type 1, N-cadherin (neuronal))
- cdon (cell adhesion associated, oncogene regulated)
- vsx2 (visual system homeobox 2)
- fabp7a (fatty acid binding protein 7, brain, a)
- col4a5 (collagen type IV alpha 5 chain)
- ephb4b (eph receptor B4b)
- fgfr2 (fibroblast growth factor receptor 2)
- lama5 (laminin subunit alpha 5)
- fezf2 (FEZ family zinc finger 2)
- ndrg1b (N-myc downstream regulated 1b)
- pcdh18b (protocadherin 18b)
- cemip2 (cell migration inducing hyaluronidase 2)
- nme2a (NME/NM23 nucleoside diphosphate kinase 2a)
- myh10 (myosin, heavy chain 10, non-muscle)
- boc (BOC cell adhesion associated, oncogene regulated)
- dusp6 (dual specificity phosphatase 6)
- col4a6 (collagen, type IV, alpha 6)
- pard6gb (par-6 family cell polarity regulator gamma b)
- tfap2a (transcription factor AP-2 alpha)
- gatd3l (glutamine amidotransferase class 1 domain containing 3, like)
- dld (deltaD)
- dcaf7 (ddb1 and cul4 associated factor 7)
- igf2bp1 (insulin like growth factor 2 mRNA binding protein 1)
- sox5 (SRY-box transcription factor 5)
- elovl4b (ELOVL fatty acid elongase 4b)
- yap1 (Yes1 associated transcriptional regulator)
- nr2f1a (nuclear receptor subfamily 2, group F, member 1a)
- plod1a (procollagen-lysine, 2-oxoglutarate 5-dioxygenase 1a)
- jam3b (junctional adhesion molecule 3b)
- lamb1a (laminin subunit beta 1a)
- cep290 (centrosomal protein 290)
- tbx2b (T-box transcription factor 2b)
- opn1sw2 (opsin 1 (cone pigments), short-wave-sensitive 2)
- dla (deltaA)
- crb1 (crumbs cell polarity complex component 1)
- hapln1a (hyaluronan and proteoglycan link protein 1a)
- meis1b (Meis homeobox 1 b)
- rho (rhodopsin)
- zeb2a (zinc finger E-box binding homeobox 2a)
- notch3 (notch receptor 3)
- rbp3 (retinol binding protein 3)
- mmp15b (matrix metallopeptidase 15b)
- znf503 (zinc finger protein 503)
- hs3st3l (heparan sulfate (glucosamine) 3-O-sulfotransferase 3-like)
- amotl2a (angiomotin like 2a)
- prnpa (prion protein a (Kanno blood group))
- itgb1a (integrin subunit beta 1a)
- pax6a (paired box 6a)
- pax6b (paired box 6b)
- nr2e1 (nuclear receptor subfamily 2, group E, member 1)
- lfng (LFNG O-fucosylpeptide 3-beta-N-acetylglucosaminyltransferase)
- six6b (SIX homeobox 6b)
- s1pr1 (sphingosine-1-phosphate receptor 1)
- fzd2 (frizzled class receptor 2)
- wls (Wnt ligand secretion mediator)
- col18a1a (collagen type XVIII alpha 1 chain a)
- ajuba (ajuba LIM protein)
- enc3 (ectodermal-neural cortex 3)
